Organism: Mus musculus
Source: DoRothEA, low-confidence levels D and E
Confidence scale: A (highest, curated) to E (lowest, predicted from motifs or co-expression)

Confidence E, negative mode of regulation (1):
- Cd2 (CD2 antigen)

Confidence E, positive mode of regulation (412):
Lactb2, Tdpoz1, Rnf130, Stxbp4, Kctd20, Ap1m1, Spopfm2, Hibadh, Ranbp6, Ilf3, Rab28, Vcp, Cibar1, Foxj2, Mff, Rimklb, Nfyb, Cep162, Hpf1, Dock5, Tpte, H2az2, 2510002D24Rik, Mims2, Entrep2,
Nme7, Armcx2, Tmod2, Ppp1r21, Adam33, Psmg2, Npr2, Snx21, Anxa6, Kbtbd11, Sufu, Ubxn6, Zfp1, Hormad2, Bbs10, B3gnt9, Gmnn, Arid3a, Nsl1, Tnfrsf12a, Ttc1, Fkbp5, Top3a, Psip1, Tdpoz6,
Zbtb40, Mapk7, Rsrc1, Mapk1, Ssh2, Sgcb, Zfp37, Brk1, Cript, Atp6ap2, Tdpoz4, Gtf2h5, Ric8b, Zfp287, Pip4k2b, Osbpl3, Irf7, Klhdc10, Smarca2, Fam168a, Crmp1, Rpl18a, Tmem170b, Cnot10, Fhip2b,
Sap30l, Mbd3, Ift54, Snx10, Ski, Plpbp, Pcyox1, Gpr158, Sorbs3, Peg3, Bmi1, Tmem242, Tasor, Ift46, Tdpoz3, Tsr1, Aqr, Acbd5, Vcf1, Rpusd1, Hs3st4, Washc3, Psenen, Fgd1, Pknox1,
Map9, Kdm1b, Pnma1, Kctd2, 5730409E04Rik, Tbc1d10b, Dync2h1, Tpgs2, Syt11, Zfyve21, Pja1, B9d1, Tmem184a, Asf1b, Kctd15, Hirip3, Nup210, Reps2, Nol4l, Txn2, Flt3, Agpat1, Nek1, Mapkap1, Spopfm3,
Fam229b, Crtap, Prss21, Grk4, Nr2f6, Mturn, Abhd8, Cyth3, Mocs2, Zcrb1, Foxk1, Nudt16, 3110009E18Rik, Ccz1, Poglut2, Chchd6, Trim37, Kat8, Nap1l1, Grcc10, Pcna, U2af1l4, Snx14, Odad4, Sbk1,
Dnaja3, Tctn1, Tdpoz9, D030056L22Rik, Ado, Kazn, Cope, Cfap36, Bbof1, Kank1, Dffa, Tm2d2, Hnrnpa2b1, Gsr, Adck2, Chst8, Lyrm1, Itgb1bp1, Pde3b, Cklf, Lin37, Map2k7, Glt8d1, Nap1l4, Nme4,
Cd99l2, Vmo1, Ift52, Gnal, Hip1, Tor1b, Usp27x, Plin2, Otud7a, Iftap, Aida, Smcr8, Trnt1, Nek9, Klf16, Rab29, Chrna7, Vps33a, Pxt1, Cuedc2, Bcl2l13, Eef1akmt1, Ctcf, Atl1, Rbpms,
Fez1, Lrrc56, Igflr1, Tdpoz7, Srsf10, Slc44a2, Pigl, Ncor1, Gcsh, Ccdc92, Mageh1, Cacnb2, Adgrb2, Zc3h10, Fzd3, Kif3c, Arl3, Tardbp, Tgif2, Rtl5, Efr3b, Rab11fip2, Nol10, Srcap, Mtnap1,
Dnajc15, Tead3, Pxmp4, Timmdc1, Taf12, Zbtb14, Scrn1, Get1, Msantd4, Commd8, Dhfr, 1700030K09Rik, Prss27, Nphp1, Eif5a, Cnpy4, Cep19, Actb, Kat7, Garem2, Nsd2, Cdk11b, Lbh, Smarce1, Lsm14a,
Rtraf, Pdss1, Spast, Spopfm1, Rapgef5, Ankrd40, Enkd1, Dcph1, Drg2, Ankrd33b, Fam120c, Rbfox2, Insl6, Pde4c, Hivep1, Zfta, Katnal1, Rmdn1, Zfp438, Echdc3, Unc50, B4gat1, Errfi1, Cbx3, Lmnb2,
Gfer, Tmem218, Spart, Pik3r5, Pkmyt1, Cat, Ift22, Snupn, Nudt16l2, Zfp14, Bicd2, Pde6d, Pnma8a, Nscme3l, Arsk, Cdk5r1, Slfn9, Scnn1g, Czib, Ubtf, Coa5, Slfn8, Itsn1, Zfp74, Pigv,
Slc66a3, Tprg1l, Tm7sf3, Tmem230, Ryk, Mfap3l, Chtf18, Tcp11l1, Nt5c3b, Fbxw9, Kif3a, Ppp2r5d, Ddx49, Tdpoz2, Sh2b1, Smim10l1, Llgl1, Atg4c, Alkbh5, Tti2, Vangl1, Eid2b, Tmem14a, Svil, Megf8,
Cnp, Ryr3, Usp42, Gatad2a, Snx3, Epb41, Rpgrip1l, Sephs1, Cd81, Xkr8, Brat1, Tada3, Lrrcc1, Amz2, Faap24, Aggf1, Zfp84, Atp23, Mkx, Spg21, Rtf2, Dusp19, Brd3os, Sec13, Arhgap33,
Bace1, Irf4, Tor1aip1, Tdpoz5, Kat14, Fkbpl, Eml1, Zfp90, G2e3, Cyp2u1, Rac1, Nkx2-4, Rad51c, Mrpl20, Tbc1d5, Tfcp2, Thyn1, Gas7, Efcab14, Arl6, Klhl12, Tceanc2, Gnpda1, Tmem222, Zfp263,
Nfe2l1, Fzd8, Asap2, Kcnc1, Ebf2, Cecr2, Atg7, Ccny, Rab5if, Rbbp7, Mphosph8, Cbx2, Pabpc5, Dnajc11, Abcb10, Dnajc8, Cep63, Wdr37, Pctp, Agbl5, Nr2c2ap, Psma1, Rgs12, Tdpoz8, Ptcd2,
Pdik1l, Rpl21, Ipo11, Tgif1, Ndrg3, Ppp2r5c, Nop14, Csnk1g2, Tspyl4, Sgsm2, Ppp1r3e, Slc39a10

Transcription factor: Tcfl5 (transcription factor-like 5 (basic helix-loop-helix))
